Organism: Homo sapiens
Source: Enrichr library Rare Diseases GeneRIF Gene Lists
Set type: genes associated with a disease
Resource: https://www.ncbi.nlm.nih.gov/gene/about-generif

Genes (67):
ALPL, ATL1, BAX, C4BPA, CALCA, CARD9, CASP1, CASP8, CCR5, CHI3L1, CLCN7, CRP, CSF2, DEFB1, DEFB103B, DEFB4A, F5, FBLIM1, FBXO32, HBB, HLA-DQB1, HLA-DRB1, IFNG, IFNGR1, IL10,
IL12B, IL19, IL1A, IL1B, IL1RN, IL20, IL4, IL6, ITGAM, KRT8, LAG3, LPIN1, LPIN2, LTF, LYZ, MIR24-1, MMP1, MMP13, MTHFR, NFKB1, NLRP3, NOD2, NOS2, NOS3, NR1H3,
NTRK1, PLAT, PTGS2, PYCARD, RAG1, RASGRF1, REG1A, SP1, STAT1, TLR2, TLR4, TLR9, TNF, TNFRSF1A, TRIM63, VDR, WNT11

Gene list: Osteomyelitis
